Organism: Homo sapiens
Source: Orphanet rare diseases and associated genes

Associated genes (3):
- RTL1 (retrotransposon Gag like 1): role in the phenotype, PMID:18176563
- MEG3 (maternally expressed 3): role in the phenotype, PMID:18176563 PMID:24801763
- DLK1 (delta like non-canonical Notch ligand 1): role in the phenotype, PMID:18176563

Disease: Kagami-Ogata syndrome due to paternal uniparental disomy of chromosome 14
Identifier: ORPHA:96334
Parent terms: is a Paternal uniparental disomy syndrome; is a Kagami-Ogata syndrome
